MARK2 (microtubule affinity regulating kinase 2)
Homo sapiens, KEA3, PhosD.All library

Content: substrates predicted by PhosD

Predicted substrates (235):
ABL1 ACTN2 ACTN4 AKT1 APPL1 ARHGAP32 ARHGEF2 ATF1 ATF2 ATF3 ATF6 BAIAP2 BCL6 CASK CDC5L CEBPB CEBPD CERT1 CIT CNKSR2 COPB2 CREB1 CREBBP CREM CSK
DARS1 DCAF7 DDB1 DGKI DGKZ DLG1 DLG2 DLG3 DLG4 DMD DRP2 DTNA DTNB DVL2 DVL3 ECT2 EEF1G EHD1 EIF1AX EIF3B EIF5A EIF5A2 EIPR1 EP300 EPB41
EPS15 EZR FLG FLNA FYN GAB1 GAB2 GLI1 GLI2 GLRX5 GNB1 GNB2 GRB2 GRWD1 HDAC1 HDAC2 HDAC3 HDAC4 HDAC5 HDAC7 HDAC8 HDAC9 HIC1 HNF1B HOXC11
IKZF1 IKZF2 IKZF3 IKZF4 IRS4 ITGB1BP1 ITSN1 JDP2 JUN KCNIP3 KIF1B KLF4 KSR1 LCOR LIMK2 LIN7A LIN7B LLGL1 LRRC7 LRRK2 LYN MAFF MAP3K10 MAP3K11 MCM2
MCM4 MCM5 MCM6 MCM7 MECOM MEIS1 MTA2 MYL12A MYL6 MYRF NCF4 NCKIPSD NCOR1 NCOR2 NEDD4 NEDD4L NFATC1 NFE2 NFKB1 NFKB2 NOS1 NUP214 P4HB PAN2 PARD3
PARD6A PARD6B PARD6G PATJ PDIA6 PDX1 PHLPP1 PIN1 PKN1 PKN2 PLCB1 PLCB3 PLCG1 PLS3 POGZ POLR2G POU2F1 PPP2R2A PPP2R2B PPP2R2D PRDX1 PRDX2 PRDX3 PRDX4 PRDX6
PRKCA PRKCD PRKCE PRKCG PRKCH PRKCI PRKCZ PRKD1 PRKD2 PRKD3 PRMT3 PRPF19 PTPN14 PTPRG RAB11FIP1 RAB11FIP2 RAB11FIP4 RAB11FIP5 RACK1 RANBP1 RANBP2 RASGRP1 RBBP4 RBBP7 REPS1
REST RHPN2 RPA1 RPA2 RPA3 RPS11 RUNX2 RUNX3 S100A11 SAV1 SEMA4C SEMA4F SEMA4G SF3B3 SHANK1 SHANK2 SIPA1L1 SLC2A4RG SMARCA5 SMARCC1 SNTA1 SNTB1 SNTB2 SP1 SQSTM1
SRC STAT1 STRAP SUZ12 SYNGAP1 TAGLN2 TBL1X TBL1XR1 TBX3 TERF1 TIAM1 TIAM2 TLE1 TP53 TRAFD1 TXN TXNDC17 UTP18 UTRN VHL WDR5 YAP1 YES1 YY1 ZBTB16
ZBTB7B ZEB2 ZHX1 ZNF197 ZNF35 ZNF354A ZNF436 ZNF451 ZNF512B ZNF92
